# Qki (quaking, KH domain containing RNA binding)

Organism: Mus musculus
Source: TransmiR v3, ChIP-seq

Level 1: binding at a predicted promoter (2):
- mmu-mir-101c
- mmu-mir-3083b

Level 2: binding at a promoter supported by high-throughput data (3):
mmu-mir-301a, mmu-mir-340, mmu-mir-6952
